# negative regulation of cellular process (GO:0048523)

Organism: Caenorhabditis elegans
Source: WormEnrichr library GO Biological Process GeneRIF Predicted zscore
Set type: genes predicted for the term from their co-expression with genes already linked to it

Genes (200):
aat-3, abts-3, aex-3, anoh-2, apa-2, arcp-1, arrd-4, attf-4, B0198.3, bug-1, C03H5.6, C14A11.2, C24A8.6, C29H12.6, cam-1, camt-1, cbp-1, cdh-1, cdka-1, cest-19, cfi-1, cgef-1, chd-7, che-12, che-3,
ckr-2, cla-1, cls-3, coh-1, cpna-5, ctbp-1, daf-19, daf-3, daf-5, ddr-2, dep-1, dgk-1, dgk-3, DH11.5, dip-2, dlg-1, dmsr-8, dop-5, dpy-21, dpy-23, dyn-1, dys-1, egl-10, egl-19, egl-2,
egl-30, egl-8, elks-1, exc-7, F10E7.9, F25F8.1, F26F12.3, F28E10.1, F32B5.7, F33G12.6, F46H5.4, F53C3.5, F54C8.6, F54G2.1, fln-2, fmi-1, fmil-1, frm-3, gbb-1, gei-8, glc-3, gogo-1, gpa-7, gpb-1, gpcp-1,
grk-1, grk-2, H10E21.5, H11E01.3, hda-4, hif-1, hlb-1, hst-3.2, ida-1, ilcr-1, inx-1, jac-1, jip-1, jmjd-3.1, jnk-1, jph-1, K05F1.6, K09F5.6, K10C3.4, klc-2, lad-2, ldb-1, let-526, lev-10, lgc-39,
lin-14, lin-17, lin-59, lrch-1, lrk-1, M02E1.1, M03C11.1, mab-20, madd-2, magi-1, mapk-15, max-1, mfsd-6, mig-10, mig-38, mig-39, miz-1, mpz-1, myrf-2, nca-2, ncam-1, nhl-3, nlr-1, nrx-1, nsy-1,
olrn-1, pitp-1, plc-1, plx-2, ptl-1, ptp-1, ptp-3, qui-1, R04E5.8, rbc-1, rbf-1, rga-9, rgs-6, rhgf-1, rig-1, rig-3, rimb-1, rpm-1, sad-1, sax-3, scd-1, shn-1, sipa-1, slo-1, sma-9,
spc-1, sup-37, syd-1, syd-2, syg-1, syg-2, T28D6.4, tba-5, ten-1, toca-1, toe-4, tpa-1, trk-1, trp-2, tub-2, twk-2, unc-10, unc-103, unc-104, unc-13, unc-14, unc-16, unc-18, unc-2, unc-31,
unc-33, unc-36, unc-41, unc-44, unc-51, unc-53, unc-7, unc-70, unc-73, unc-79, unc-80, unc-9, vab-15, W03G11.4, wdfy-3, Y39G10AR.11, Y43F8C.3, Y54G2A.26, Y64G10A.7, Y73F8A.5, zag-1, zfh-2, zfp-1, ZK287.1, zoo-1
